# Microvascular cell, Microvessel

Organism: Homo sapiens
Source: CellMarker 2.0
Tissue: Microvessel
Condition: normal

Marker genes (2):
- CA4 (carbonic anhydrase 4): experiment (PMID 34030460)
- PRX (periaxin): experiment (PMID 34030460)

Papers: Integrated Single-Cell Atlas of Endothelial Cells of the Human Lung. Circulation 2021 (PMID 34030460)
